Curated Gene Ontology annotations of one organism
Evidence codes: ISS sequence or structural similarity

extracellular region (cellular component, GO:0005576)
- Gp-9 (Pheromone-binding protein Gp-9): located in, ISS

social behavior (biological process, GO:0035176)
- Gp-9: involved in, ISS

Organism: Solenopsis richteri
